Organism: Xenopus tropicalis
Source: Alliance of Genome Resources disease annotations
Evidence codes: IEA electronic annotation

Associated genes (19):
- mycn (MYCN proto-oncogene, bHLH transcription factor): implicated via orthology, IEA based on MYCN (Hsa)
- brca2 (BRCA2, DNA repair associated): implicated via orthology, IEA based on BRCA2 (Hsa)
- gstt1 (glutathione S-transferase theta 1): implicated via orthology, IEA based on GSTT1 (Hsa)
- ifng (interferon gamma): implicated via orthology, IEA based on Ifng (Mmu)
- pdgfra (platelet derived growth factor receptor alpha): marker via orthology, IEA based on PDGFRA (Hsa)
- gstm1 (glutathione S-transferase mu 1): implicated via orthology, IEA based on GSTM1 (Hsa)
- kdm4c (lysine (K)-specific demethylase 4C): marker via orthology, IEA based on KDM4C (Hsa)
- elp1 (elongator acetyltransferase complex subunit 1): implicated via orthology, IEA based on ELP1 (Hsa)
- kdm4b (lysine (K)-specific demethylase 4B): marker via orthology, IEA based on KDM4B (Hsa)
- ptch1 (patched 1): implicated via orthology, IEA based on Ptch1 (Mmu)
- ptch2 (patched 2): implicated via orthology, IEA based on PTCH2 (Hsa)
- tsc2 (TSC complex subunit 2): implicated via orthology, IEA based on TSC2 (Hsa)
- ctnnb1 (catenin beta 1): implicated via orthology, IEA based on CTNNB1 (Hsa)
- smo (smoothened, frizzled class receptor): implicated via orthology, IEA based on Smo (Mmu)
- apc (adenomatous polyposis coli): implicated via orthology, IEA based on APC (Hsa)
- cdk6 (cyclin-dependent kinase 6): marker via orthology, IEA based on CDK6 (Hsa)
- tp53 (tumor protein p53): marker via orthology, IEA based on TP53 (Hsa)
- sufu (SUFU negative regulator of hedgehog signaling): implicated via orthology, IEA based on SUFU (Hsa), Sufu (Rno)
- gpr161 (G protein-coupled receptor 161): implicated via orthology, IEA based on GPR161 (Hsa)

Further genes annotated to more specific terms (1):
- ddx3x (DEAD-box helicase 3 X-linked)

Disease: medulloblastoma
An infratentorial cancer that is located in the lower part of the brain and is a type of primitive neuroectodermal tumor.
Identifier: DOID:0050902
Synonyms: brain medulloblastoma; circumscribed arachnoidal cerebellar sarcoma; CNS PNET; CPNET; desmoplastic medulloblastoma; desmoplastic medulloblastomas
Parent terms: is a infratentorial cancer; is a Primitive Neuroectodermal Tumors
Child terms with annotated genes: childhood medulloblastoma (1)
